Disease: autosomal dominant intellectual developmental disorder 41
Species: Rattus norvegicus
Database: Alliance of Genome Resources disease annotations
Description: An autosomal dominant intellectual developmental disorder that has material basis in an autosomal dominant mutation of the TBL1XR1 gene on chromosome 3q26.32.
Identifier: DOID:0070071
Synonyms: autosomal dominant mental retardation 41; autosomal dominant non-syndromic intellectual disability 41; INTELLECTUAL DISABILITY, AUTOSOMAL DOMINANT 41; MRD41
Parent terms: is a autosomal dominant intellectual developmental disorder
Evidence codes: IEA electronic annotation

Associated genes (1):
- Tbl1xr1 (TBL1X/Y related 1): implicated via orthology, IEA based on TBL1XR1 (Hsa)
